# PMC7586293 F2

Organism: Homo sapiens
Source: Enrichr library PFOCR Pathways 2023
Set type: genes read from a pathway figure of a published paper
Resource: https://pfocr.wikipathways.org/

Genes (15):
- FAS (Fas cell surface death receptor)
- RHEB (Ras homolog, mTORC1 binding)
- PPL (periplakin)
- GSK3B (glycogen synthase kinase 3 beta)
- RPTOR (regulatory associated protein of MTOR complex 1)
- ACACA (acetyl-CoA carboxylase alpha)
- FLNB (filamin B)
- FOXD1 (forkhead box D1)
- SH2B2 (SH2B adaptor protein 2)
- FH (fumarate hydratase)
- OGDH (oxoglutarate dehydrogenase)
- ACO2 (aconitase 2)
- SORBS1 (sorbin and SH3 domain containing 1)
- MTOR (mechanistic target of rapamycin kinase)
- PTPN1 (protein tyrosine phosphatase non-receptor type 1)

Study: PMC7586293
